# SC-71539 (MAGEA1)

Organism: Homo sapiens
Source: Harmonizome dataset NURSA Protein Complexes
Set type: protein complex
Association: protein-protein complex associations by identification of protein in complex recovered using IP-MS
Measurement: protein complex by immuno-precipitation followed by mass spectrometry

Genes (273):
FIP1L1, FNBP4, NOLC1, TRIM28, QARS, ANKHD1-EIF4EBP3, RPS3, PRPF8, EXOSC7, POLR1C, RPL24, PLOD3, RPL29, LYZ, TOP2B, TARDBP, SMC1A, RPL11, EIF4A2, MTREX, RPL10, DDB1, RPL15, RPS4Y1, EXOSC8,
SF3B3, EPRS1, LUC7L2, WDR36, EXOSC9, RACGAP1, HNRNPR, ZMYND8, SNRPB2, XRCC6, EXOSC6, HNRNPA1, H1-10, DIDO1, DDX17, ILF2, MTA2, HSPD1, TUBB4B, SPHK1, RUVBL2, PCBP1, U2AF1, P4HA1, FLG2,
KPNB1, NUP153, RBM39, RAB33B, RPL31, DSP, PWP2, PRPF40A, RPL23A, TUBAL3, TOP1, CCT3, SNRPD3, HSPA6, VIM, RFC3, RPL27, SHQ1, MYBBP1A, RPL35, CNOT11, RPL8, SF3A1, CLTCL1, RPS20,
RSL1D1, EIF2S1, TUBA1B, MORC4, HSP90AB1, HSPA9, SMARCA1, ELAVL1, INTS4, PHF8, PUF60, RPS6, ACTL6A, ANXA2, NIFK, RAD50, RCN1, RFC2, CHD4, DMAP1, TOP2A, HCFC1, NUMA1, RFC1, TRIP13,
IQGAP1, PCMTD1, GAPDH, TP53BP1, DACT1, TBL3, ANXA1, SMARCB1, HDAC1, EMID1, RBM25, TAF6, RRBP1, GTF2I, RNF17, HNRNPAB, RFC5, SMARCA5, HNRNPUL2, HSPA1L, KARS1, JUP, SNRNP200, GTF3C5, HNRNPH2,
SPTAN1, RBM28, CDC5L, MKI67, KDM1B, ZFC3H1, LCN1, YWHAE, PARP1, RARS1, TNRC18, PHGDH, COLGALT1, RPS19, IARS1, CBX8, ILF3, WDR5, NOP56, POLR1G, CPSF1, NPM1, MARS1, EBNA1BP2, H2AC8,
H2BC10, GTF3C3, DKC1, PABPC1, RIF1, CNOT1, CLASP1, RBBP7, PLOD1, H1-1, ARID2, EP400, S100A7, S100A9, RPL3, RPS14, RPL23, LMNA, TUBB, MATR3, SFPQ, H1-3, TPR, DDX5, AKAP8L,
RPS2, PRKACB, MAGED2, RPLP0, TUBA3E, DDX52, RPS8, DNM1L, RPLP1, HNRNPC, VARS1, MDC1, ACTC1, DCD, AHNAK2, KDM1A, VIRMA, NUCLEOLIN, CLASP2, ZNF687, RPL10A, CCT4, PBRM1, HP1BP3, DIMT1,
PRKDC, PRPF19, HNRNPM, RPL21, RPL12, RPS27A, EEF1A2, KIF23, HSP90AA1, HDAC2, RPL5, RBMXL1, NOP58, SMARCA2, HSPA5, DHX9, XPO1, HSPA1B, COPZ1, RPL7A, ACTB, RRP1, RUVBL1, SMARCC1, RPL6,
SRP14, DNAH7, FLNA, GATAD2B, EXOSC10, EXOSC2, SF3B1, CCT7, RPL14, NAT10, TCOF1, DDX21, CLTC, RPL30, RBM15, SF3B2, TBL1XR1, CRBN, RPL13, NOP2, WIZ, PIEZO1, RPS25, RPS26, RAD54L2,
RFC4, NDRG1, PCBP2, FLNB, WTAP, KIFC1, AHNAK, DHX15, POLR1A, PPP1CB, RPL4, DDX50, BRIX1, LARS1, RPS16, SPTBN1, EVI5, HNRNPU, ALYREF, DARS1, HSPA8, INTS7, GTF3C1
